# Indoprofen

Organism: Homo sapiens
Source: Harmonizome dataset CTD Gene-Chemical Interactions
Set type: chemical
Association: gene-chemical associations by manual literature curation
Measurement: association by literature curation

A monocarboxylic acid that is propionic acid in which one of the hydrogens at position 2 is substituted by a 4-(1-oxo-1,3-dihydroisoindol-2-yl)phenyl group. Initially used as an anti-inflammatory and analgesic, it was withdrawn from the market due to causing severe gastrointestinal bleeding. It has been subsequently found to increase production of the survival motor neuron protein. (Chemical Entities of Biological Interest Ontology, CHEBI_76162)

Genes (5):
NR1I2 UGT1A10 UGT1A3 UGT1A7 UGT1A8

Link: http://ctdbase.org/detail.go?type=chem&acc=D007216
